# female meiotic nuclear division

Organism: Xenopus tropicalis
Source: Gene Ontology annotations
Aspect: biological process
Evidence codes: IEA electronic annotation

A cell cycle process by which the cell nucleus divides as part of a meiotic cell cycle in the female germline.

Genes annotated directly (1):
- grb2 (growth factor receptor bound protein 2): acts upstream of or within, IEA

Further genes annotated to more specific terms (9):
- LOC100488959 (meiosis-specific coiled-coil domain-containing protein MEIOC)
- meioc.2 (meiosis-specific coiled-coil domain-containing protein MEIOC gene 2)
- ndc80 (NDC80 kinetochore complex component)
- LOC100496184
- LOC100485551 (protein spire homolog 1)
- trmt9bl (tRNA methyltransferase 9B like)
- spire2 (spire-type actin nucleation factor 2)
- mtrr (5-methyltetrahydrofolate-homocysteine methyltransferase reductase)
- spire1 (spire-type actin nucleation factor 1)

Identifier: GO:0007143
Parent terms: is a meiotic nuclear division; part of female gamete generation
Child terms with annotated genes: spindle assembly involved in female meiosis (1); female meiosis I (5); polar body extrusion after meiotic divisions (4)
